ketone body metabolic process
Homo sapiens, Harmonizome dataset GO Biological Process Annotations 2023

The chemical reactions and pathways involving ketone body. (Gene Ontology, GO_1902224)

Link: http://amigo.geneontology.org/amigo/term/GO_1902224
Set type: biological process
Association: gene-biological process associations from curated gene annotations
Measurement: association by literature curation

Genes (7):
- AACS (acetoacetyl-CoA synthetase)
- ACAT1 (acetyl-CoA acetyltransferase 1)
- ACSS3 (acyl-CoA synthetase short chain family member 3)
- HMGCL (3-hydroxy-3-methylglutaryl-CoA lyase)
- HMGCLL1 (3-hydroxy-3-methylglutaryl-CoA lyase like 1)
- HMGCS2 (3-hydroxy-3-methylglutaryl-CoA synthase 2)
- SLC27A5 (solute carrier family 27 member 5)
